Compounds and their targets, DGIdb
Organism: Homo sapiens
Each line gives the genes, then the name.

DNASE1L3 (TTD) -> PMID27019002-Compound-13
DNASE1L3 (TTD) -> PMID27019002-Compound-16
DNASE1L3 (TTD) -> PMID27019002-Compound-17
DNASE1L3 (TTD) -> PMID27019002-Compound-21a
DNASE1L3 (TTD) -> PMID27019002-Compound-28a
DNASE1L3 (TTD) -> PMID25399762-Compound-Table 6-11
DNASE1L3 (TTD) -> PMID25399762-Compound-Table 6-14
DNASE1L3 (TTD) -> PMID25399762-Compound-Table 6-9
DNASE1L3 (TTD) -> Aryl cyclopropylamine derivative 3
DNASE1L3 (TTD) -> Benzenamine derivative 2
DNASE1L3 (TTD) -> Benzenamine derivative 3
DNASE1L3 (TTD) -> Cyclopropylamine derivative 11
DNASE1L3 (TTD) -> Cyclopropylamine derivative 12
DNASE1L3 (TTD) -> Cyclopropylamine derivative 4
DNASE1L3 (TTD) -> Cyclopropylamine derivative 5
DNASE1L3 (TTD) -> PMID27019002-Compound-49
DNASE1L3 (TTD) -> PMID27019002-Compound-50
DNASE1L3 (TTD) -> Heteroaryl-cyclopropylamine derivative 2
DNASE1L3 (TTD) -> N-(2-phenylcyclopropyl) amino acid derivative 2
DNASE1L3 (TTD) -> N6-cyclopropyllydine derivative 1
DNASE1L3 (TTD) -> PMID27019002-Compound-20b
DNASE1L3 (TTD) -> PMID27019002-Compound-28
DNASE1L3 (TTD) -> PMID27019002-Compound-42b
DNASE1L3 (TTD) -> PMID27019002-Compound-44
DNASE1L3 (TTD) -> PMID25399762-Compound-Table 6-12
DNASE1L3 (TTD) -> PMID25399762-Compound-Table 6-15
DNASE1L3 (TTD) -> Aryl cyclopropylamine derivative 5
DNASE1L3 (TTD) -> Benzenamine derivative 1
DNASE1L3 (TTD) -> Cyclopropylamine derivative 8
DNASE1L3 (TTD) -> PMID27019002-Compound-7
DNASE1L3 (TTD) -> Pyrimidine derivative 18
DNASE1L3 (TTD) -> INCB59872
DNASE1L3 (TTD) -> PMID27019002-Compound-20a
DNASE1L3 (TTD) -> PMID27019002-Compound-37a
DNASE1L3 (TTD) -> PMID27019002-Compound-42a
DNASE1L3 (TTD) -> PMID27019002-Compound-43a
DNASE1L3 (TTD) -> PMID27019002-Compound-43c
DNASE1L3 (TTD) -> PMID27019002-Compound-45
DNASE1L3 (TTD) -> PMID25399762-Compound-Table 6-10
DNASE1L3 (TTD) -> Aryl cyclopropylamine derivative 4
